dorsal appendage formation (GO:0046843)
Drosophila melanogaster, FlyEnrichr library GO Biological Process GeneRIF Predicted zscore

Set type: genes predicted for the term from their co-expression with genes already linked to it

Genes (106):
- grn (grain)
- knk (knickkopf)
- ara (araucan)
- dally (division abnormally delayed)
- ths (thisbe)
- zfh2 (Zn finger homeodomain 2)
- grh (grainy head)
- jing (jing)
- Ten-a (Tenascin accessory)
- vari (varicose)
- lbl (ladybird late)
- sas (stranded at second)
- emc (extra macrochaetae)
- Eph (Eph receptor tyrosine kinase)
- crb (crumbs)
- wnd (wallenda)
- Dad (Daughters against dpp)
- Dlish (Dachs ligand with SH3s)
- nkd (naked cuticle)
- bowl (brother of odd with entrails limited)
- hth (homothorax)
- pyr (pyramus)
- rols (rolling pebbles)
- hh (hedgehog)
- Gli (Gliotactin)
- Inx3 (Innexin 3)
- 18w (18 wheeler)
- eyg (eyegone)
- shg (shotgun)
- TBPH (TAR DNA-binding protein-43 homolog)
- PlexB (Plexin B)
- ds (dachsous)
- AGO1 (Argonaute-1)
- en (engrailed)
- mirr (mirror)
- uif (uninflatable)
- Toll-7 (Toll-7)
- trn (tartan)
- ihog (interference hedgehog)
- elB (elbow B)
- Cip4 (Cdc42-interacting protein 4)
- Egfr (Epidermal growth factor receptor)
- tkv (thickveins)
- hid (head involution defective)
- fj (four-jointed)
- Tollo (tollo)
- ft (fat)
- shf (shifted)
- esn (espinas)
- ogre (optic ganglion reduced)
- tnc (tenectin)
- dpp (decapentaplegic)
- bou (boudin)
- Cad96Ca (Cadherin 96Ca)
- comm (commissureless)
- ewg (erect wing)
- Inx2 (Innexin 2)
- ec (echinus)
- kkv (krotzkopf verkehrt)
- PKD (Protein Kinase D)
- Sxl (Sex lethal)
- mid (midline)
- Antp (Antennapedia)
- stan (starry night)
- EcR (Ecdysone receptor)
- fw (furrowed)
- wit (wishful thinking)
- numb (numb)
- Psi (P-element somatic inhibitor)
- Fas3 (Fasciclin 3)
- tara (taranis)
- salm (spalt major)
- ci (cubitus interruptus)
- dac (dachshund)
- mth (methuselah)
- fz2 (frizzled 2)
- B-H1 (BarH1)
- sinu (sinuous)
- noc (no ocelli)
- CtBP (C-terminal Binding Protein)
- Ser (Serrate)
- hbs (hibris)
- fz (frizzled)
- sano (serrano)
- Sema2b (Semaphorin 2b)
- heph (hephaestus)
- rn (rotund)
- TfAP-2 (Transcription factor AP-2)
- ss (spineless)
- ed (echinoid)
- Nrx-IV (Neurexin IV)
- N (Notch)
- fng (fringe)
- drl (derailed)
- wg (wingless)
- Wnt5 (Wnt oncogene analog 5)
- ab (abrupt)
- Lrt (Leucine-rich tendon-specific protein)
- pk (prickle)
- Nrg (Neuroglian)
- gukh (GUK-holder)
- dlp (dally-like)
- Cad99C (Cadherin 99C)
- rst (roughest)
- Cirl (Calcium-independent receptor for alpha-latrotoxin)
- Dll (Distal-less)
